# growth hormone receptor complex

Organism: Gallus gallus
Source: Gene Ontology annotations
Aspect: cellular component
Evidence codes: IBA biological aspect of ancestor; IEA electronic annotation

A receptor complex that consists of two identical subunits and binds growth hormone.

Genes annotated directly (1):
- GHR (growth hormone receptor): part of, IBA; IEA

Identifier: GO:0070195
Parent terms: is a signaling receptor complex
